# Stomatocytosis

Organism: Homo sapiens
Source: Human Phenotype Ontology gene annotations

The presence of erythrocytes with a mouth-shaped (stoma) area of central pallor on peripheral blood smear.

Genes with this phenotype in their diseases (15):
- ABCB6 (ATP binding cassette subfamily B member 6 (LAN blood group)): Familial pseudohyperkalemia (ORPHA:90044, frequent)
- ABCG5 (ATP binding cassette subfamily G member 5): Sitosterolemia (ORPHA:2882, frequent)
- ABCG8 (ATP binding cassette subfamily G member 8): Sitosterolemia (ORPHA:2882, frequent); sitosterolemia 1 (OMIM:210250, 1/1)
- EPB41 (erythrocyte membrane protein band 4.1): Hereditary elliptocytosis (ORPHA:288, occasional)
- GATA1 (GATA binding protein 1): congenital nonspherocytic hemolytic anemia 9 (OMIM:301083, 1/1)
- GP1BA (glycoprotein Ib platelet subunit alpha): Bernard-Soulier syndrome, type A2, autosomal dominant (OMIM:153670)
- GYPC (glycophorin C (Gerbich blood group)): Hereditary elliptocytosis (ORPHA:288, occasional)
- PIGA (phosphatidylinositol glycan anchor biosynthesis class A): multiple congenital anomalies-hypotonia-seizures syndrome 2 (OMIM:300868, 1/1)
- RHAG (Rh associated glycoprotein): overhydrated hereditary stomatocytosis (OMIM:185000, 17/17); Rh deficiency syndrome (OMIM:268150); Overhydrated hereditary stomatocytosis (ORPHA:3203, very frequent); 1 more
- RHCE (Rh blood group CcEe antigens): Rh-Null Disease, Amorph Type (OMIM:617970); Rh deficiency syndrome (ORPHA:71275, frequent)
- RHD (Rh blood group D antigen): Rh deficiency syndrome (ORPHA:71275, frequent)
- SLC2A1 (solute carrier family 2 member 1): Stomatin-Deficient Cryohydrocytosis with Mental Retardation, Seizures, Cataracts, and Massive Hepatosplenomegaly (OMIM:608885, 1/1); Hereditary cryohydrocytosis with reduced stomatin (ORPHA:168577, frequent)
- SLC4A1 (solute carrier family 4 member 1 (Diego blood group)): cryohydrocytosis (OMIM:185020); Southeast Asian ovalocytosis (ORPHA:98868, frequent)
- SPTA1 (spectrin alpha, erythrocytic 1): Hereditary elliptocytosis (ORPHA:288, occasional)
- SPTB (spectrin beta, erythrocytic): Hereditary elliptocytosis (ORPHA:288, occasional)

Identifier: HP:0004446
Synonyms: erythrocyte stomatocytes; Red cell stomatocytosis
Parent terms: is a Poikilocytosis
